Organism: Rattus norvegicus
Source: Rat Genome Database disease ontology annotations
Evidence codes: ISO sequence orthology

Genes annotated directly (1):
- Ndufs2 (NADH:ubiquinone oxidoreductase core subunit S2): ISO from OMIM; ISO from ClinVar PMID:11220739

Disease: nuclear type mitochondrial complex I deficiency 6
A nuclear type mitochondrial complex I deficiency that has material basis in homozygous or compound heterozygous mutation in the NDUFS2 gene on chromosome 1q23.
Identifier: DOID:0112066
Synonyms: MC1DN6
Parent terms: is a autosomal recessive disease; is a nuclear type mitochondrial complex I deficiency
